Organism: Mus musculus
Source: miEAA, miRTarBase mature

microRNAs (12):
- mmu-miR-290a-5p
- mmu-miR-139-5p
- mmu-miR-10b-5p
- mmu-miR-205-5p
- mmu-miR-292a-5p
- mmu-miR-5135
- mmu-miR-3082-5p
- mmu-miR-10a-5p
- mmu-miR-665-3p
- mmu-miR-339-5p
- mmu-miR-706
- mmu-miR-298-5p

microRNA set: Decr2
